# Keratosis linearis-ichthyosis congenita-sclerosing keratoderma syndrome

Organism: Homo sapiens
Source: Orphanet rare diseases and associated genes

Keratosis linearis-ichthyosis congenita-sclerosing keratoderma syndrome is an inherited epidermal disorder characterized by palmoplantar keratoderma, linear hyperkeratotic papules on the flexural side of large joints (cord-like distribution around wrists, in antecubital and popliteal folds), hyperkeratotic plaques (on neck, axillae, elbows, wrists, and knees), mild ichthyosiform scaling, and sclerotic constrictions around fingers that present flexural deformities.

Associated genes (1):
- POMP (proteasome maturation protein): disease-causing germline mutation(s), PMID:20226437

Identifier: ORPHA:281201
Parent terms: is a Autosomal dominant diffuse mutilating palmoplantar keratoderma; is a Inherited non-syndromic ichthyosis
